# Foxp1 (forkhead box P1) (part 2 of 2)

Organism: Mus musculus
Source: TFLink, small- and large-scale evidence

Targets, continued:
Mtco1, Mtco2, Mtdh, Mterf2, Mtf1, Mtf2, Mthfd1, Mthfr, Mthfsd, Mtm1, Mtmr10, Mtmr12, Mtmr14, Mtmr2, Mtmr3, Mtmr4, Mtmr6, Mtmr9, Mtnap1, Mtnd2, Mtnd6, Mtpn, Mtres1, Mtss1, Mttp,
Mturn, Mtx1, Mus81, Mutyh, Mxd1, Mxd4, Mxi1, Myc, Mycbp, Mydgf, Myh9, Myl12a, Myl6b, Mynn, Myo10, Myo19, Myo1d, Myo6, Myo9a, Myo9b, Mysm1, N4bp1, N4bp2, N4bp2l2, N4bp3,
Naa12, Naa16, Naa30, Naa35, Naa40, Naa50, Naa60, Nab1, Nab2, Nabp1, Nabp2, Nadk, Nadk2, Nadsyn1, Naf1, Naga, Nagk, Nampt, Nanos1, Nap1l1, Nap1l4, Napa, Narf, Nat10, Nat9,
Nav2, Nbea, Nbeal1, Nbeal2, Nbr1, Ncapd2, Ncapg, Ncapg2, Ncaph2, Ncbp2, Ncbp2as2, Ncbp3, Nceh1, Nck1, Nckap1, Nckap5l, Nckipsd, Ncoa2, Ncoa4, Ncoa5, Ncoa6, Ncor2, Ndel1, Ndfip1, Ndnf,
Ndor1, Ndrg1, Ndrg2, Ndrg3, Ndufa10, Ndufa11, Ndufa5, Ndufa6, Ndufaf1, Ndufaf4, Ndufaf7, Ndufb2, Ndufb5, Ndufc1, Ndufs2, Ndufs5, Ndufs6, Ndufv1, Ndufv2, Ndufv3, Necap1, Nectin3, Nedd1, Nedd8, Nedd9,
Neil1, Nek1, Nek3, Nek7, Nelfa, Nelfcd, Nelfe, Nemp1, Nemp2, Neurl3, Neurl4, Nfat5, Nfatc3, Nfia, Nfix, Nfkbia, Nfkbid, Nfkbie, Nfkbiz, Nfrkb, Nfs1, Nfx1, Nfyb, Nfyc, Ngrn,
Nhej1, Nherf1, Nhlrc2, Nhlrc3, Niban2, Nin, Ninj1, Ninj2, Nip7, Nipbl, Nipsnap2, Nisch, Nkap, Nkapd1, Nkiras1, Nkiras2, Nktr, Nle1, Nln, Nlrc3, Nmbr, Nme1, Nme6, Nme7, Nmi,
Nmnat3, Nmral1, Nmt1, Nmt2, Noazfp, Noc2l, Nol12, Nol6, Nol8, Nol9, Nolc1, Nop14, Nop9, Nopchap1, Notch4, Npat, Npc1, Npc2, Npcd, Npepps, Nploc4, Npm1, Nprl2, Nprl3, Nptn,
Nr1d1, Nr1h2, Nr2c2, Nr4a1, Nr4a3, Nras, Nrbf2, Nrbp1, Nrg4, Nsa2, Nsd3, Nsf, Nsfl1c, Nsg2, Nsl1, Nsmaf, Nsmce1, Nsmce3, Nsmce4a, Nsrp1, Nsun2, Nsun4, Nsun5, Nsun6, Nt5c2,
Nt5c3, Nt5dc1, Nt5dc3, Ntan1, Ntmt1, Nub1, Nucleolin, Nudc, Nudt13, Nudt18, Nudt19, Nudt2, Nudt5, Nudt6, Nudt8, Nudt9, Nuf2, Numb, Numbl, Nup107, Nup153, Nup188, Nup210, Nup214, Nup54,
Nup58, Nup93, Nus1, Nxf1, Oasl2, Oaz1, Oaz2, Ocel1, Ociad1, Odad1, Odc1, Odf2, Odr4, Oga, Ogdh, Ogfod2, Ogfod3, Ogg1, Ogt, Ola1, Opa1, Opa3, Opn3, Orai1, Orai2,
Orc4, Orc5, Orm1, Ormdl1, Osbpl8, Osbpl9, Oser1, Osgin2, Otud1, Otud3, Otud4, Otud5, Otud6b, Otud7b, Otulin, Ovca2, Ovol1, Oxa1l, Oxld1, Oxr1, Oxsm, Oxsr1, P3h4, P4ha1, Pa2g4,
Pabpc1, Pabpn1, Pacs1, Pacsin2, Pafah1b2, Pafah2, Pag1, Paics, Paip2, Paip2b, Pak2, Palb2, Pals1, Pals2, Pan2, Pan3, Panx1, Papola, Papss1, Paqr3, Pard3, Pard6b, Parn, Parp11, Parp12,
Parp14, Parp3, Parp6, Pask, Pate2, Patj, Patl1, Patz1, Paxbp1, Paxx, Pbdc1, Pbld1, Pbld2, Pbx3, Pcbp1, Pcbp2, Pcbp3, Pced1b, Pcf11, Pcgf5, Pcid2, Pcif1, Pcm1, Pcmt1, Pcmtd1,
Pcmtd2, Pcna, Pcnp, Pcnx3, Pcnx4, Pcx, Pcyt1a, Pcyt2, Pdcd10, Pdcd11, Pdcd4, Pdcd5, Pdcd6, Pde12, Pde4a, Pde4b, Pde4d, Pde8a, Pdf, Pdhb, Pdia3, Pdia4, Pdik1l, Pdk1, Pdk2,
Pdk4, Pdp1, Pdp2, Pdpk1, Pdrg1, Pdxdc1, Pdxk, Pdzd7, Pdzd8, Peak1, Pecam1, Peds1, Peli1, Pemt, Per1, Per2, Per3, Pex1, Pex10, Pex11a, Pex12, Pex16, Pex19, Pex3, Pfas,
Pfdn2, Pfdn6, Pfkfb2, Pfkfb3, Pfkl, Pfkp, Pfn1, Pgam1, Pgam5, Pgap3, Pgap4, Pgghg, Pgk1, Pgm2, Pgm2l1, Pgm3, Pgpep1l, Pgrmc2, Pgs1, Phb1, Phb2, Phc3, Pheta1, Pheta2, Phf12,
Phf13, Phf14, Phf20, Phf20l1, Phf21a, Phf23, Phf3, Phf5a, Phf7, Phf8, Phip, Phlpp1, Phpt1, Phrf1, Phtf2, Phykpl, Pi4k2a, Pi4ka, Pi4kb, Pias1, Pias2, Pias4, Picalm, Pierce2, Pigc,
Pigf, Pigk, Pigm, Pigo, Pigu, Pigv, Pigw, Pih1d1, Pih1d2, Pik3c2b, Pik3c3, Pik3ca, Pik3cb, Pik3cd, Pik3ip1, Pik3r1, Pik3r2, Pik3r3, Pik3r5, Pikfyve, Pim2, Pim3, Pin1, Pink1, Pip4k2a,
Pip4k2b, Pip4k2c, Pip4p1, Pip5k1a, Pip5k1c, Pisd, Pithd1, Pitpna, Pitpnb, Pitpnc1, Pitrm1, Pja2, Pkd1, Pkm, Pkn2, Pknox1, Plaa, Plag1, Plagl2, Plau, Plbd2, Plcl1, Plcxd2, Plekha1, Plekha2,
Plekha4, Plekhf2, Plekhg2, Plekhm1, Plekhm3, Plekho2, Plod3, Plrg1, Pmepa1, Pmm1, Pmpca, Pmpcb, Pms1, Pnkd, Pnkp, Pnpla2, Pnpla7, Pnpla8, Pnrc1, Poc1b, Poc5, Pofut1, Pofut2, Pogk, Pold1,
Poldip2, Poldip3, Polg, Polg2, Polh, Poli, Polk, Polm, Poln, Polr1d, Polr1f, Polr2a, Polr2d, Polr2e, Polr2h, Polr2k, Polr2l, Polr2m, Polr3a, Polr3b, Polr3d, Polr3e, Polr3f, Polr3g, Polr3k,
Pom121, Pomt2, Pop4, Pop5, Por, Postn, Pot1a, Pou2af1, Pou2f1, Ppa1, Ppa2, Ppard, Ppat, Ppdpf, Pphln1, Ppib, Ppif, Ppih, Ppip5k1, Ppm1a, Ppm1b, Ppm1d, Ppm1g, Ppm1l, Ppme1,
Ppox, Ppp1ca, Ppp1cb, Ppp1cc, Ppp1r10, Ppp1r11, Ppp1r13b, Ppp1r15a, Ppp1r15b, Ppp1r16a, Ppp1r2, Ppp1r21, Ppp1r37, Ppp1r7, Ppp1r8, Ppp1r9b, Ppp2ca, Ppp2r1a, Ppp2r3d, Ppp2r5a, Ppp2r5b, Ppp2r5e, Ppp3ca, Ppp3cb, Ppp3r1,
Ppp4c, Ppp4r2, Ppp4r3b, Ppp4r4, Ppp6c, Ppp6r3, Ppt2, Ppwd1, Pradc1, Prag1, Pramel12, Prcc, Prcp, Prdm1, Prdm15, Prdm4, Prdx1, Prdx5, Prdx6, Preb, Prelid3b, Prep, Prepl, Prex1, Prf1,
Prg4, Prim2, Primpol, Prkab1, Prkab2, Prkacb, Prkag1, Prkar1b, Prkcb, Prkce, Prkci, Prkdc, Prkrip1, Prkx, Prmt3, Prmt5, Prn, Prnp, Proser1, Prpf18, Prpf19, Prpf3, Prpf38b, Prpf39, Prpf4,
Prpf40a, Prpf6, Prps1, Prps1l3, Prpsap2, Prr13, Prr14l, Prrc2a, Prrc2c, Psd4, Psen2, Psip1, Pskh1, Psma1, Psma2, Psma4, Psma7, Psmb2, Psmb5, Psmb7, Psmc3, Psmc6, Psmd1, Psmd11, Psmd12,
Psmd13, Psmd3, Psmd4, Psmd8, Psmd9, Psme3ip1, Psmf1, Pspc1, Psph, Pstk, Ptbp1, Ptbp3, Ptcd1, Ptcd2, Ptch1, Pten, Ptger4, Ptk2b, Ptma, Ptp4a1, Ptp4a2, Ptp4a3, Ptpa, Ptpdc1, Ptpn1,
Ptpn11, Ptpn12, Ptpn18, Ptpn22, Ptpn23, Ptpn4, Ptpn7, Ptpra, Ptprs, Pts, Pttg1, Pttg1ip, Puf60, Pum1, Pum2, Pum3, Pura, Purb, Purg, Pus7l, Pusl1, Pwp2, Pwwp2a, Pwwp2b, Pwwp3a,
Pxk, Pxn, Pygo2, Pyroxd1, Qdpr, Qki, Qpctl, Qser1, Qtman, R3hcc1l, R3hdm1, R3hdm2, Rab10, Rab11fip1, Rab11fip2, Rab13, Rab14, Rab18, Rab1a, Rab1b, Rab22a, Rab23, Rab28, Rab2b, Rab30,
Rab33b, Rab3a, Rab3gap1, Rab3gap2, Rab3ip, Rab40c, Rab5a, Rab5b, Rab5if, Rab6a, Rab8a, Rabac1, Rabepk, Rabgap1l, Rabgef1, Rabggtb, Rabl6, Rac1, Rad1, Rad21, Rad50, Rad51ap1, Rad54b, Rad9b, Rae1,
Raf1, Ralb, Ralbp1, Ralgapa1, Ralgapa2, Ralgapb, Raly, Ramac, Ran, Ranbp1, Ranbp2, Ranbp3, Rangap1, Rap1b, Rap1gds1, Rap2a, Rapgef1, Rapgef2, Rapgef6, Rapsn, Rara, Rars1, Rasa1, Rasal2, Rasef,
Rasgrp2, Rasgrp4, Rasl10a, Rassf1, Rassf3, Rassf4, Rassf5, Rassf7, Rb1, Rb1cc1, Rbbp4, Rbbp5, Rbbp6, Rbbp7, Rbfa, Rbis, Rbks, Rbm10, Rbm14, Rbm18, Rbm22, Rbm25, Rbm27, Rbm33, Rbm39,
Rbm41, Rbm42, Rbm45, Rbm48, Rbm4b, Rbm7, Rbp1, Rbpj, Rbpms, Rbsn, Rbx1, Rc3h1, Rcan3, Rcbtb1, Rcbtb2, Rcc1, Rcc1l, Rcc2, Rce1, Rchy1, Rcl1, Rcn2, Rcor1, Relb, Reps1,
Rer1, Resf1, Retreg1, Retreg2, Retreg3, Rev1, Rev3l, Rex1bd, Rexo2, Rexo4, Rfc1, Rfc4, Rfesd, Rffl, Rft1, Rfx1, Rfx2, Rfx3, Rfx7, Rgcc, Rgl1, Rgs1, Rgs14, Rgs16, Rgs2,
Rgs9, Rhbdd1, Rhbdd2, Rheb, Rhebl1, Rhoa, Rhof, Rhog, Rhot2, Rhpn2, Ribc1, Ric8a, Rictor, Rif1, Ring1, Riok2, Riok3, Riox2, Ripk1, Ripk2, Rita1, Rlf, Rlim, Rmi1, Rmi2,
Rmnd1, Rmnd5a, Rmnd5b, Rnaseh2b, Rnaseh2c, Rnasek, Rnasel, Rnf114, Rnf123, Rnf126, Rnf13, Rnf130, Rnf138, Rnf139, Rnf141, Rnf145, Rnf149, Rnf166, Rnf167, Rnf170, Rnf185, Rnf19a, Rnf2, Rnf20, Rnf220,
Rnf24, Rnf26, Rnf34, Rnf38, Rnf44, Rnf5, Rnf7, Rnf8, Rnft1, Rnft2, Rngtt, Rnmt, Rnpc3, Rnpepl1, Rnps1, Ro60, Romo1, Ror1, Ror2, Rpa1, Rpap2, Rpe, Rpf1, Rpgrip1l, Rpia,
Rpl10l, Rpl13a, Rpl15, Rpl18, Rpl21, Rpl22, Rpl22l1, Rpl23, Rpl27, Rpl29, Rpl3, Rpl31, Rpl34, Rpl35, Rpl36a, Rpl37, Rpl41, Rplp0, Rplp2, Rpn1, Rpp14, Rpp30, Rpp38, Rprd2, Rps10,
Rps12, Rps13, Rps14, Rps15, Rps16, Rps17, Rps19, Rps2, Rps20, Rps26, Rps27, Rps29, Rps3, Rps3a1, Rps5, Rps6ka2, Rps6ka3, Rps6ka5, Rpusd1, Rrad, Rragc, Rras, Rrbp1, Rrm2b, Rrp1,
Rrp15, Rrp7a, Rrp8, Rrp9, Rrs1, Rsad2, Rsbn1, Rsbn1l, Rsf1, Rsl1, Rsl1d1, Rsl24d1, Rspry1, Rsrc2, Rsrp1, Rtca, Rtf1, Rtf2, Rtkn2, Rtl8b, Rtn2, Rtn3, Rtn4, Rubcn, Rufy2,
Rundc3b, Runx2, Runx3, Rusc1, Rwdd1, Rwdd2a, Rwdd2b, Rwdd3, Rxrb, Rxylt1, Rybp, S100a10, S100a3, S100pbp, Sack1f, Sacm1l, Safb, Safb2, Samd8, Samm50, Samtor, Sap30, Sap30l, Sar1a, Sarm1,
Sart1, Sart3, Sass6, Sat1, Satb1, Saxo2, Sbf1, Sbk1, Sbno1, Sbno2, Scaf1, Scaf11, Scaf4, Scaf8, Scamp2, Scamp4, Scarb2, Scfd2, Scg5, Scgb1a1, Sclt1, Scml4, Scn2b, Scnm1, Scp2,
Scrib, Scrn3, Sdad1, Sdcbp2, Sde2, Sdf4, Sdha, Sdhaf2, Sdhb, Sdhc, Sdk1, Sec11a, Sec14l1, Sec16a, Sec22a, Sec22c, Sec23a, Sec23ip, Sec24b, Sec24c, Sec24d, Sec31a, Sec61a1, Sec61b, Sec62,
Sec63, Secisbp2, Sel1l, Selenof, Selenoh, Selenoi, Selenok, Selenop, Selenow, Selplg, Sema3f, Sema4b, Sema4d, Senp1, Senp2, Senp3, Senp8, Sephs1, Septin1, Septin10, Septin2, Septin7, Serbp1, Serf2, Serhl,
Serinc1, Serinc3, Serinc4, Serinc5, Serp1, Serpinb6a, Serpini1, Sertad1, Sertad3, Sesn1, Sesn3, Set, Setd1a, Setd2, Setd3, Setd5, Setx, Sf3a1, Sf3a3, Sf3b2, Sf3b4, Sf3b6, Sfi1, Sfr1, Sft2d2,
Sfxn1, Sfxn2, Sfxn3, Sgk3, Sgo1, Sgpl1, Sgpp1, Sgtb, Sh2d1a, Sh2d2a, Sh3bgrl, Sh3bp2, Sh3bp5, Sh3bp5l, Sh3gl1, Sh3glb1, Sh3glb2, Sh3kbp1, Sh3rf1, Shank2, Shb, Shisa5, Shisa7, Shld1, Shld2,
Shprh, Siah1a, Siah2, Sidt2, Sik1, Sik2, Sik3, Sike1, Simc1, Sinhcaf, Siral2, Sirt1, Sirt3, Sirt6, Siva1, Ska3, Ski, Skic2, Skic8, Skil, Slain1, Slain2, Slamf6, Slbp, Slc12a2,
Slc12a6, Slc16a13, Slc16a6, Slc17a5, Slc19a2, Slc20a1, Slc22a5, Slc25a1, Slc25a11, Slc25a17, Slc25a19, Slc25a23, Slc25a25, Slc25a26, Slc25a27, Slc25a28, Slc25a32, Slc25a36, Slc25a40, Slc25a42, Slc25a45, Slc25a46, Slc25a51, Slc26a6, Slc27a4,
Slc29a3, Slc2a9, Slc30a1, Slc30a5, Slc30a9, Slc31a1, Slc33a1, Slc33a2, Slc35a1, Slc35a4, Slc35a5, Slc35b1, Slc35b4, Slc35e1, Slc35e2, Slc35e3, Slc35g1, Slc38a10, Slc38a12, Slc38a2, Slc38a6, Slc38a9, Slc39a11, Slc39a13, Slc39a14,
Slc39a2, Slc39a7, Slc39a8, Slc3a2, Slc41a1, Slc44a1, Slc48a1, Slc49a4, Slc4a2, Slc4a7, Slc52a2, Slc5a3, Slc5a6, Slc61a1, Slc66a2, Slc68a1, Slc6a6, Slc72a1, Slc7a1, Slc7a5, Slc8b1, Slc9b2, Slf1, Slf2, Slk,
Slpi, Slx9, Smad3, Smad4, Smad5, Smad7, Smap2, Smarca4, Smarca5, Smarcal1, Smarce1, Smc1a, Smc3, Smc5, Smchd1, Smdt1, Smg6, Smg7, Smg9, Smim13, Smim14, Smim29, Smndc1, Smox, Smpd1,
Smpd3, Smu1, Smurf1, Smurf2, Snap29, Snapc1, Snapc3, Snapin, Snd1, Snn, Snrnp200, Snrnp25, Snrnp27, Snrnp35, Snrnp70, Snrpb, Snrpb2, Snrpc, Snrpd2, Snrpd3, Snrpe, Snrpg, Sntb2, Snw1, Snx1,
Snx13, Snx15, Snx17, Snx18, Snx19, Snx2, Snx25, Snx27, Snx29, Snx3, Snx5, Socs3, Socs5, Socs6, Socs7, Sod1, Sod2, Son, Sos1, Sowahc, Sox12, Sp1, Sp3, Sp4, Spag4,
Spag6, Spag9, Spast, Spata1, Spata2l, Spata31e2, Spata33, Spc24, Spcs1, Spcs2, Spcs3, Specc1l, Sphk1, Sphk2, Spice1, Spidr, Spink10, Spint2, Spmip7, Spns1, Spo11, Spop, Spout1, Sppl2a, Spred2,
Spring1, Sprtn, Spry1, Spryd3, Spryd4, Spryd7, Spsb1, Sptan1, Sptbn1, Sptlc1, Sptssa, Spty2d1, Sra1, Srcap, Srd5a1, Srd5a3, Srebf1, Srebf2, Srf, Srfbp1, Srgn, Srl, Srp14, Srp19, Srp72,
Srpk1, Srpra, Srr, Srrm1, Srrm2, Srrm3, Srrt, Srsf1, Srsf10, Srsf2, Srsf4, Srsf5, Srsf6, Srsf7, Srsf9, Ss18, Ss18l1, Ssbp1, Ssbp2, Ssbp3, Ssc4d, Ssh2, Ssna1, St13, St3gal2,
St3gal6, St6gal1, St8sia4, Stag1, Stag2, Stam, Stam2, Stap1, Stard3nl, Stard5, Stat3, Stat5a, Stat5b, Stat6, Stau1, Stau2, Stim2, Stk10, Stk11, Stk17b, Stk32c, Stk38l, Stk40, Stn1, Stoml1,
Stra6, Stradb, Strbp, Stt3b, Stx5a, Stxbp3, Styx, Sucla2, Suclg1, Suco, Suds3, Sufu, Sugct, Sugp1, Sugt1, Sumo1, Sumo2, Sumo3, Supt20, Supt4a, Supt5, Supv3l1, Surf6, Susd3, Susd6,
Svil, Swap70, Swi5, Swt1, Syf2, Sympk, Sync, Syne3, Syngap1, Synj2, Synpo, Synrg, Sypl1, Sys1, Syvn1, Szrd1, Tab1, Tacc1, Tacc3, Tada1, Tada2a, Tada2b, Tada3, Taf1, Taf10,
Taf12, Taf1a, Taf3, Taf4, Taf4b, Taf5, Taf5l, Taf6l, Taf8, Tal1, Taok3, Tapt1, Tardbp, Tars1, Tas1r1, Tasp1, Tatdn2, Tatdn3, Tax1bp1, Taz, Tbc1d1, Tbc1d10b, Tbc1d10c, Tbc1d13, Tbc1d14,
Tbc1d15, Tbc1d17, Tbc1d23, Tbc1d31, Tbc1d32, Tbc1d7, Tbcd, Tbcel, Tbck, Tbl1xr1, Tbl2, Tbp, Tbpl1, Tbrg4, Tcam1, Tceanc, Tceanc2, Tcf12, Tcf25, Tcf3, Tcf4, Tcf7, Tcf7l2, Tcp1, Tcp11l2,
Tcta, Tdg, Tdp1, Tdp2, Tdrd3, Tead3, Tecpr1, Tecpr2, Tecr, Tedc1, Telo2, Tent5b, Tent5c, Tesmin, Tet2, Tet3, Tex10, Tex2, Tex261, Tfam, Tfap2c, Tfap4, Tfb2m, Tfdp2, Tfeb,
Tfg, Tfip11, Tfrc, Tgds, Tgfb1, Tgfbr1, Tgfbr2, Tgif1, Tgif2, Tha1, Thap1, Thap12, Thap2, Thap4, Thbs3, Them4, Them6, Thoc2, Thoc3, Thoc6, Thoc7, Thrap3, Thumpd2, Thumpd3, Tial1,
Tigar, Tigd2, Tigit, Timcc, Timm10b, Timm13, Timm21, Timm44, Timm9, Timmdc1, Timp2, Tinf2, Tiparp, Tiprl, Tk2, Tlcd1, Tlcd2, Tle1, Tlk1, Tlk2, Tln1, Tlnrd1, Tm2d2, Tm2d3, Tm7sf2,
Tm7sf3, Tm9sf3, Tm9sf4, Tma16, Tmbim6, Tmc6, Tmc8, Tmcc1, Tmco6, Tmed2, Tmed3, Tmed5, Tmed7, Tmed9, Tmem106b, Tmem107, Tmem11, Tmem116, Tmem120b, Tmem123, Tmem126a, Tmem126b, Tmem127, Tmem131l, Tmem140,
Tmem147, Tmem14a, Tmem161a, Tmem161b, Tmem167, Tmem167b, Tmem170, Tmem170b, Tmem175, Tmem177, Tmem179b, Tmem184b, Tmem19, Tmem191, Tmem192, Tmem198, Tmem201, Tmem203, Tmem208, Tmem214, Tmem218, Tmem220, Tmem222, Tmem223, Tmem229b,
Tmem230, Tmem237, Tmem243, Tmem258, Tmem259, Tmem260, Tmem263, Tmem266, Tmem267, Tmem268, Tmem33, Tmem39a, Tmem41b, Tmem50a, Tmem53, Tmem59, Tmem60, Tmem63b, Tmem64, Tmem65, Tmem71, Tmem80, Tmem87b, Tmem9b, Tmf1,
Tmie, Tmpo, Tmsb10, Tmsb15b1, Tmsb15l, Tnfaip1, Tnfaip3, Tnik, Tnip1, Tnks, Tnks2, Tnpo3, Tnrc18, Tnrc6b, Tnrc6c, Tob1, Tob2, Toe1, Togaram2, Tollip, Tom1, Tomm20, Tomm22, Tomm40l, Top3b,
Topbp1, Topors, Tor1a, Tor1aip1, Tor1aip2, Tor2a, Tox, Tox4, Tpcn1, Tpgs2, Tpk1, Tpm1, Tpm3, Tpmt, Tpp2, Tpr, Tprg1l, Tpst2, Tpt1, Tra2b, Trabd, Traf2, Traf3, Traj18, Traj19,
Traj45, Trak2, Tram2, Trap1, Trappc1, Trappc10, Trappc13, Trappc2l, Trappc8, Trappc9, Trat1, Trav13-5, Treml2, Trex1, Triap1, Trib1, Trib2, Trim13, Trim23, Trim26, Trim28, Trim32, Trim37, Trim39, Trim41,
Trim44, Trim56, Trim59, Trim65, Trim68, Trip10, Trip12, Trip4, Trmt10a, Trmt10b, Trmt10c, Trmt112, Trmt13, Trmt1l, Trmt2a, Trmt5, Trmu, Trnau1ap, Trp53, Trp53bp2, Trp53i11, Trp53i13, Trp53inp1, Trp53rkb, Trpc4ap,
Trpm4, Trpm7, Trpm8, Trps1, Trpv2, Trrap, Trub1, Trub2, Tsc1, Tsc22d1, Tsc22d2, Tsc22d3, Tsc22d4, Tsen2, Tsen34, Tsfm, Tsga10, Tshz1, Tsn, Tsnax, Tspan14, Tspan32, Tspan4, Tspo, Tspyl1,
Tst, Ttc13, Ttc14, Ttc19, Ttc21b, Ttc32, Ttc33, Ttc38, Ttc39d, Ttc4, Ttc9c, Tti2, Ttl, Ttll11, Ttll13, Ttpal, Ttyh3, Tuba1a, Tuba1b, Tube1, Tubg1, Tubgcp6, Tulp4, Tut1, Tut7,
Tvp23b, Twf1, Twf2, Twnk, Twsg1, Txk, Txlnb, Txn1, Txn2, Txndc11, Txndc12, Txndc16, Txnip, Txnl1, Txnl4a, Txnl4b, Tyw2, Tyw5, U2af1, U2af2, U2surp, Uap1, Uba3, Uba5, Uba6,
Uba7, Ubac1, Ubald1, Ubald2, Ubap1, Ubap2l, Ubb, Ubc, Ube2b, Ube2d2a, Ube2d3, Ube2e2, Ube2f, Ube2g1, Ube2g2, Ube2h, Ube2i, Ube2j1, Ube2n, Ube2q1, Ube2r2, Ube2s, Ube2v1, Ube2v2, Ube2w,
Ube3a, Ube3b, Ube3c, Ube4a, Ube4b, Ubfd1, Ubl5, Ubl7, Ublcp1, Ubn1, Ubn2, Ubqln1, Ubqln2, Ubr1, Ubr3, Ubr5, Ubxn4, Ubxn6, Ubxn7, Uchl5, Ucp2, Ufd1, Ufl1, Ufsp2, Ugcg,
Uggt1, Uggt2, Uhrf2, Uimc1, Ulbp1, Ulk1, Ulk2, Unc119b, Unc13a, Unc45a, Unc50, Unc5cl, Unk, Unkl, Upf1, Upf2, Upf3a, Upk1a, Uqcc3, Uqcc6, Uqcr10, Uqcrfs1, Uqcrh, Uqcrq, Urb1,
Urb2, Uri1, Urm1, Urod, Usp12, Usp14, Usp15, Usp16, Usp19, Usp2, Usp20, Usp22, Usp24, Usp25, Usp28, Usp3, Usp33, Usp34, Usp35, Usp36, Usp37, Usp38, Usp4, Usp40, Usp42,
Usp48, Usp5, Usp53, Usp8, Uspl1, Utp14b, Utp15, Utp18, Utp23, Utp25, Utp3, Utp6, Uty, Uvrag, Uvssa, Uxs1, Vamp3, Vamp4, Vapa, Vapb, Vars1, Vasp, Vav1, Vav2, Vcf1,
Vcl, Vdac1, Vdac2, Vezf1, Vezt, Vgll4, Vhl, Virma, Vkorc1, Vkorc1l1, Vma12, Vmac, Vmn1r4, Vmp1, Vopp1, Vpreb1a, Vps13b, Vps13c, Vps13d, Vps26a, Vps26b, Vps26c, Vps29, Vps35l, Vps36,
Vps37a, Vps39, Vps51, Vps8, Vrk1, Vrk3, Vta1, Vti1b, Wapl, Wasf1, Wasf2, Washc1, Washc2, Wasl, Wbp1, Wbp11, Wbp1l, Wbp2, Wbp4, Wdfy1, Wdfy2, Wdr1, Wdr18, Wdr19, Wdr26,
Wdr3, Wdr31, Wdr33, Wdr36, Wdr4, Wdr41, Wdr43, Wdr44, Wdr45, Wdr45b, Wdr46, Wdr47, Wdr48, Wdr53, Wdr5b, Wdr7, Wdr70, Wdr73, Wdr76, Wdr77, Wdr82, Wdr90, Wdr91, Wdr93, Wdtc1,
Wee1, Wfdc3, Whr1, Whrn, Wipf2, Wipi1, Wipi2, Wiz, Wnk1, Wnt11, Wrn, Wrnip1, Wtap, Wwox, Wwp1, Xbp1, Xk, Xpa, Xpc, Xpnpep1, Xpnpep3, Xpo1, Xpo4, Xpo5, Xpo6,
Xpo7, Xpot, Xrcc4, Xrcc6, Xrn1, Xrn2, Xrra1, Xxylt1, Xylt2, Yars1, Ybx3, Yif1a, Yif1b, Yipf2, Yipf4, Yipf5, Ylpm1, Yme1l1, Yod1, Ypel2, Ypel3, Ypel5, Yrdc, Ythdc1, Ythdf1,
Ythdf2, Ywhae, Ywhag, Ywhah, Ywhaq, Ywhaz, Yy1, Zap70, Zbed4, Zbtb1, Zbtb10, Zbtb11, Zbtb12, Zbtb14, Zbtb18, Zbtb20, Zbtb21, Zbtb24, Zbtb25, Zbtb33, Zbtb35, Zbtb4, Zbtb40, Zbtb44, Zbtb45,
Zbtb48, Zbtb49, Zbtb5, Zbtb7a, Zbtb8os, Zc3h10, Zc3h12a, Zc3h13, Zc3h14, Zc3h15, Zc3h4, Zc3h6, Zc3h7a, Zc3h8, Zc4h2, Zcchc2, Zcchc7, Zcchc8, Zcchc9, Zcrb1, Zcwpw1, Zdhhc12, Zdhhc14, Zdhhc17, Zdhhc20,
Zdhhc5, Zeb1, Zer1, Zfand1, Zfand2a, Zfand2b, Zfand3, Zfand5, Zfas1, Zfat, Zfc3h1, Zfhx2, Zfp1, Zfp105, Zfp110, Zfp113, Zfp12, Zfp141, Zfp143, Zfp146, Zfp148, Zfp157, Zfp184, Zfp207, Zfp213,
Zfp217, Zfp219, Zfp229, Zfp236, Zfp263, Zfp266, Zfp277, Zfp28, Zfp280c, Zfp280d, Zfp292, Zfp326, Zfp341, Zfp36, Zfp367, Zfp369, Zfp36l1, Zfp36l2, Zfp384, Zfp39, Zfp395, Zfp398, Zfp407, Zfp41, Zfp420,
Zfp438, Zfp446, Zfp451, Zfp46, Zfp467, Zfp473, Zfp513, Zfp516, Zfp524, Zfp558, Zfp574, Zfp592, Zfp597, Zfp598, Zfp607b, Zfp609, Zfp61, Zfp617, Zfp622, Zfp637, Zfp638, Zfp639, Zfp646, Zfp652, Zfp653,
Zfp655, Zfp658, Zfp661, Zfp664, Zfp667, Zfp668, Zfp672, Zfp687, Zfp688, Zfp69, Zfp691, Zfp696, Zfp703, Zfp706, Zfp710, Zfp719, Zfp729b, Zfp740, Zfp746, Zfp747, Zfp748, Zfp764l1, Zfp788, Zfp799, Zfp810,
Zfp821, Zfp825, Zfp827, Zfp865, Zfp866, Zfp868, Zfp874a, Zfp874b, Zfp90, Zfp91, Zfp94, Zfp949, Zfp956, Zfp958, Zfpl1, Zfpm1, Zfyve19, Zgrf1, Zhx1, Zhx2, Zhx3, Zkscan17, Zkscan5, Zkscan6, Zkscan8,
Zmat5, Zmiz1, Zmym5, Zmym6, Zmynd19, Znfx1, Zng1, Znhit1, Znhit2, Znhit3, Znrf2, Znrf3, Zpbp2, Zranb2, Zranb3, Zscan20, Zscan22, Zscan25, Zswim4, Zswim6, Zswim7, Zswim9, Zup1, Zyg11b, Zzef1,
Zzz3
